Gene set: Acitretin CTD 00007146
Species: Homo sapiens
Database: Enrichr library DSigDB
Set type: genes related to a drug: targets, kinase assay hits, perturbation signatures and literature links
Resource: http://tanlab.ucdenver.edu/DSigDB/DSigDBv1.0/

Genes (23):
BAX, BCL2, CASP3, CASP8, CASP9, CCND1, CYP19A1, ESR1, FADD, FAS, FASLG, GMNN, KAT2A, KDM4A, MAPK1, MAPK3, MAPT, PARP1, PLA2G7, PLK1, STAT3, USP1, VDR
